Phenotype: increased heart iron level
Species: Mus musculus
Database: Mouse Genome Informatics, Mammalian Phenotype annotations of single-gene genotypes
Description: increase in the amount of iron present in the heart tissue
Identifier: MP:0020367
Synonyms: elevated cardiac iron level; elevated heart iron level; increased cardiac iron level
Parent terms: is a abnormal heart iron level; is a increased iron level

Genes whose perturbation gives this phenotype (5):
- F10 (coagulation factor X): F10<tm2Ccmt>/F10<tm2Ccmt> PMID:18036190
- Fxn (frataxin): Fxn<tm1Mkn>/Fxn<tm1Pand> PMID:11852098
- Gt(ROSA)26Sor (gene trap ROSA 26, Philippe Soriano): Gt(ROSA)26Sor<tm1(Tfrc*)Nca>/Gt(ROSA)26Sor<tm1(Tfrc*)Nca> PMID:18316026; Gt(ROSA)26Sor<tm1(H1/tetO-RNAi:Fxn)Dhg>/Gt(ROSA)26Sor<+> PMID:29257745
- Hjv (hemojuvelin BMP co-receptor): Hjv<tm1Arbr>/Hjv<tm1Arbr> PMID:16075058
- Slc40a1 (solute carrier family 40 (iron-regulated transporter), member 1): Slc40a1<tm1.1Mmfe>/Slc40a1<tm1.1Mmfe> PMID:25100063
